# methylglyoxal synthase activity

Organism: Canis lupus familiaris
Source: Gene Ontology annotations
Aspect: molecular function
Evidence codes: IEA electronic annotation; ISS sequence or structural similarity

Catalysis of the reaction: glycerone phosphate = methylglyoxal + phosphate.

Genes annotated directly (1):
- TPI1 (triosephosphate isomerase 1): enables, IEA; ISS

Identifier: GO:0008929
Parent terms: is a carbon-oxygen lyase activity, acting on phosphates
